Renal SN-12C BTO:0004221 P0001751
Homo sapiens, Enrichr library ProteomicsDB 2020

Set type: proteins with high abundance in a cell line or tissue by mass spectrometry
Resource: https://www.proteomicsdb.org/

Genes (384):
PPIF, MARCHF5, FAAH2, FAAP100, MAN1B1, KPNB1, SLCO4A1, PCNX3, SIK2, LARS2, IRF2BPL, NAP1L4, ZBTB2, LMTK2, ITGB8, FBXO11, SFXN3, CROT, TMEM131, KATNAL2, RPN1, ACBD3, MRRF, ADO, TXNL1,
SEC23A, AGPS, PALM, PHF12, SCRIB, SND1, DIAPH2, ABCE1, TNPO2, ATAD3A, HAPLN1, FLNB, VCL, SLC25A6, FH, EIF3B, CAPN2, GPD1L, ESYT1, ZNF219, MYOF, ECPAS, UBQLN4, PNPT1, RFX1,
EXT2, SNX12, ISOC2, TSPAN8, DPP4, EVI5, TTC21B, SPAG9, NDEL1, PDE12, LARP6, TMX3, PRMT5, C9orf40, HERC4, CPSF6, GNB2, EIF3I, LACTB2, GRB10, APBB2, PARK7, SENP6, GTF2IRD1, TPD52L2,
MIPEP, RANGAP1, NPEPPS, SUOX, HK1, DCAKD, NRP1, TUBB4B, TNRC6C, CD320, CDCP1, TYSND1, LRRC47, EIF4G2, DYNC2H1, LAMP2, TTC31, XPO1, CSPP1, BCOR, ALDH18A1, CLGN, SNX14, CAT, NUP155,
CMTM7, CADPS2, KIF4A, PDIA4, MTCH2, ZNF503, HSPH1, GOLGA5, LRPPRC, EI24, PHF21A, MDH2, IARS2, KTN1, SUCLG1, FASTKD2, RGL2, SRM, PDCD6IP, AP2B1, UBA1, ABHD10, EXD2, KDM6A, CRYZ,
CD59, SLC25A11, NAA25, HSP90AB2P, AP5B1, GFM2, FLNA, RIN1, NDUFB11, SLC35F2, ABHD6, DHX40, MPV17L2, PIK3C2G, ACSL3, AHNAK, CASZ1, IPO4, HADHA, PLEC, TNPO1, HSPD1, MSH5, EPC1, TOMM70,
ZYX, GALNT2, PITRM1, SLC25A13, GLS, CFL2, TARS1, LONP2, PRKCSH, SPIRE1, SETD1B, MSN, GTPBP3, SNTB2, HRAS, CKAP4, AHDC1, COLGALT1, SLBP, DDB1, CPAP, UPF1, LATS1, DECR2, VPS35,
PRMT3, PXN, LETM1, ARHGAP29, SLC25A16, POFUT4, USP40, NIPA1, TTN, PFDN2, INF2, TARS2, UBE4A, HSP90AA1, SUPT6H, HNRNPLL, TBX3, GOLGB1, SLC25A22, ADAT1, TPCN1, UBE2V1, LYST, HSD17B10, TEX2,
TKT, FER1L4, MNT, P4HA1, PARG, NUBPL, BRAT1, ALCAM, PYGL, LAMP1, EXPH5, CAND1, KPNA2, ABCA13, RAB14, CLPX, FXR1, PUS7, TMX1, STX2, NUDT21, MTHFD1L, SUPV3L1, CDKN2C, RAB21,
SEPTIN9, TFRC, CTNND1, PPDPF, PLP2, CLDN4, EMC2, NEB, IRAG1, TRERF1, CD151, SLC25A3, VDAC2, REST, UBE2M, TTC13, NOMO1, ELOVL1, CCDC47, COPB1, PRDX6, PIGN, SFPQ, EMC9, OCRL,
CTPS1, NGEF, PARP1, STIP1, IPO7, ZHX1, SLC25A5, TNRC18, LRRC59, ZNF579, XRCC5, POLI, PLS3, GRPEL2, FCER1G, ASB9, HIBADH, ANK3, NSUN2, PAPOLA, PPA2, SEC22B, ABCD1, PC, CPNE8,
GNPAT, TIMM22, GTF2F1, LRRC8A, ATP2A2, UBQLN2, BARD1, EEF2, KHSRP, AHNAK2, OPA1, CSE1L, DNAH10, CDH2, NONO, AIFM1, MTHFD1, GOSR2, GANAB, SCG2, SYNJ1, IPO5, CNPY2, POLE4, CBFA2T2,
RDH13, EMC1, PRKD1, TRIM28, TMEM205, ACO2, AKT1, PRDX1, TOMM34, TSPAN13, GFM1, DECR1, EDEM3, SEC24C, MAL2, HSP90AB1, SLC25A32, ASPDH, CTNNAL1, CCDC102A, RHOT2, ADAM15, ALG8, WASL, FOXRED2,
FBXW9, GNPDA1, AP2A1, PTGES3, ITGA2, ACADVL, ATP6AP2, ARHGAP39, FAM3A, RAP2C, GSTK1, NCSTN, PRPS1, DGKE, ESYT2, ACSL4, SCFD2, HSPA8, LONP1, CHP1, RAB28, HSPA9, ANXA11, TRMT1, COX11,
GNB1, PPP2R1A, NOMO2, HSP90B1, XPOT, SREBF2, GPAM, LIN7C, POP1, PGM5, COL6A1, EIF5, SCIN, HTRA2, AKAP1, PKN2, XRCC6, ANKFY1, FASTKD1, TRAP1, TIMCC, PDZD8, PSPC1, SLC25A29, PPP1R14B,
PCNA, GRPEL1, PPA1, FOXP1, ITGB1, UBE2S, MANSC1, HSF1, STARD13
